Organism: Saccharomyces cerevisiae S288C
Source: Saccharomyces Genome Database phenotype annotations

Genes whose perturbation gives this phenotype (1):
- ISC1 (inositol phosphosphingolipid phospholipase): null, classical genetics, higher percentage of budding cells than WT in nocodazole-treated cells, a phenotype associated with  PMID:32205408

Phenotype: budding: increased (nocodazole)
Parent terms: is a budding: increased
